Structure: dorsal histoblast nest abdominal
Species: Drosophila melanogaster
Database: Alliance of Genome Resources curated wild-type expression
Description: One of two histoblast nests per abdominal hemisegment (found in A1-A7). It is located in a dorsal position in the epidermis of the larval abdomen.
Identifier: FBbt:00001791
Parent terms: is a histoblast nest; is a dorsal imaginal tissue
Child terms with annotated genes: anterior dorsal histoblast nest abdominal (2); posterior dorsal histoblast nest abdominal (3)

Genes expressed here (5):
- CG16798 (uncharacterized protein): (embryonic stage 15, RNA in situ); (embryonic stage 13, RNA in situ); 2 more
- CG2765 (uncharacterized protein): (embryonic stage 13, RNA in situ); (embryonic stage 16, RNA in situ); 2 more
- CG8066 (uncharacterized protein): (embryonic stage 16, RNA in situ); (embryonic stage 15, RNA in situ); 2 more
- Mes2 (Mesoderm-expressed 2): (embryonic stage 15, RNA in situ); (embryonic stage 16, RNA in situ); 2 more
- Tg (Transglutaminase): (embryonic stage 16, RNA in situ); (embryonic stage 14, RNA in situ); 2 more

Further genes annotated to more specific terms (3):
en, esg, wg
